Organism: Homo sapiens
Source: ChEA3 tissue library, brain
Content: genes co-expressed with the factor in samples of this tissue

Co-expressed genes (300):
NMNAT1P4, NCOA2, TAS1R2, OCLN, OR51H1, NDUFA9P1, RP11-114M5.1, PTGDR, RP11-145A3.4, DCAF16, ASH1L, BRAP, RP11-169K19.1, LGALS2, CACUL1, LPP, EEF1A1P39, CTD-2542C24.14, KRT8P47, CMA1, GON4L, RSL24D1P8, SORBS2, BNIP3P40, AC011406.2,
RLIMP1, ANGPT4, ZNF286A, TAS2R42, SPMIP7, MIDEAS, MCC, RP1-13D10.2, RP11-385J1.3, AMD1P4, C1orf56, RBMX, RP11-537H15.4, CCL3P1, CNOT9, NHSL1, HSPA9, PCNAP1, CLLU1, TNPO1P1, SLC35F5, FOXN1, CTCFL, LINC02898, MDM4,
EFCAB3, CCDC38, HTN1, TPP2, CTD-2165H16.3, PDE6A, RDH16, TNFRSF9, LARP4B, TIMM23B, LDHAL6CP, SFTPB, CIMAP1A, ATP8B3, HCAR1, CISD1P1, TRMT10A, CRACR2A, RP11-490K7.4, WEE1, SULT1A1, ACSM2A, TCF23, SLC5A1, SRIP2,
TMEM236, LDLRAD1, ENAH, LRRC37BP1, SNRPGP10, RP5-1000K24.2, PARP15, GIPR, IPO5P1, PABPC1P11, CTB-50L17.2, DELEC1, ANKLE1, BTF3L4, WTAP, ARL17B, VPS4B, BSND, SH2D3A, SEC14L6, AL365202.1, ATRX, PTPN7, CYB561A3, CASP10,
SLC30A2, TMEM154, POU2F3, GALR1, MCOLN2, RP11-44F14.1, SRPX2, AC000081.2, C6orf62, TOR1AIP2, CTD-2008P7.6, HTRA4, XKR5, RP11-402K9.1, CTD-2311M21.2, SPATA31C1, FBXO48, CCN5, SPC24, DCLRE1C, RP11-749H20.3, TAF7, ZNF969P, RP11-386I23.1, AC109829.2,
IGHVII-28-2, MIER1, KCNA7, CENPK, IKZF3, NANOG, PRND, KCNK6, SACK1F, RP11-307A17.2, FCAR, COPB1, SPATA1, EIF1AD, GCSAML, SRSF6, RP11-153I24.5, NUP107, CRX, RPL23AP58, SLFN12L, MRLN, PRKD3, RPL35AP23, BTBD19,
MYOM3, CEP95, ZBTB25, NECTIN4, ADH4, HSP90AA1, RP4-635E18.9, KIR3DX1, EIF2S1, ADNP, PATE4, AP003068.18, LILRA2, CCT6A3P, IAH1, SPN, RP1-76C18.1, SLC25A6P3, OLA1P3, ZNF600, FANCD2, ZNF433, TECRL, AKAP13, RP11-153M7.3,
SLC33A1, MDS2, CDH17, HSD17B7, TGFBR1, PTGIR, CAPZA1, GABRE, RP11-678L1.1, CCDC122, RP11-568K15.1, CA5A, RP11-119H12.1, TAF1B, DUOX2, ZNF716, AC010412.1, AC022405.1, IQCF1, DNAJB13, ATP6V0E1P1, F2RL3, NOSTRIN, FAM110D, AC109486.1,
AC066615.1, GLIPR1L2, EMP2, TRA2A, AC005086.2, PRDM14, KLRK1, ZC3H11D, AP002962.1, ZNF556, REXO1L1P, LRP6, TRIM73, C2CD4A, SLC14A2, RIN2, BEND2, NCMAP, CHP2, SRSF3, CYP4F8, PCDHGA1, CIROZ, ANKS4B, C6orf132,
C5AR2, POC1B, RP11-515E23.1, GGT6, KIN, RP11-739N20.3, BORA, SCIN, UGT2A1, RP11-169L17.3, NIBAN3, CSNK1A1, CALD1, GRM6, B4GALT1, NLRP12, PKD1L2, FMO5, SH2B3, VMP1, SSR1, ZNF850, CCDC150, GCNT3, ZNF121,
PTBP2, MAP1B, TM4SF20, MYO1F, TMEM243, ZNF814, ACER1, CDH6, UQCC1, SLC15A1, METTL8, TTL, NCKAP1L, ERO1A, IFT88, MYCBPAP, SLC25A45, RP11-69L16.3, PIGR, EPHA1, PRKY, TPH2, TAB2, PPP5D1P, SLC9A4,
DHX32, CYP8B1, NUP88, RP11-1016B18.1, AL354828.1, STAG3L3, SEPTIN7P4, AC073551.1, CFAP69, RP11-113D6.10, IL2RA, ARPC2, RNF217, SPATA6L, CYP1A2, SNX5, MCOLN3, CTD-2554C21.2, LLPH, GSDMA, LYL1, SIGLEC11, FIGN, TRIM56, MRPS17P1

Transcription factor: ZNF561 (zinc finger protein 561)
